Organism: Mus musculus
Source: Alliance of Genome Resources disease annotations
Evidence codes: IEA electronic annotation

Associated genes (1):
- Meiob (meiosis specific with OB domains): implicated via orthology, IEA based on MEIOB (Hsa)

Disease: spermatogenic failure 22
A spermatogenic failure that is characterized by autosomal recessive inheritance of spermatocyte maturation arrest resulting in azoospermia that has material basis in mutation in the MEIOB gene on chromosome 16p13.
Identifier: DOID:0070177
Synonyms: SPGF22
Parent terms: is a autosomal recessive disease; is a spermatogenic failure; is a azoospermia
